Organism: Homo sapiens
Source: miEAA, GO Annotations indirect mature

microRNAs (41):
hsa-miR-505-3p, hsa-miR-4463, hsa-miR-342-5p, hsa-miR-526b-3p, hsa-miR-17-5p, hsa-miR-548ah-5p, hsa-miR-6766-5p, hsa-miR-1-3p, hsa-miR-3924, hsa-miR-106b-3p, hsa-miR-20a-5p, hsa-miR-6819-5p, hsa-miR-106b-5p, hsa-miR-26b-5p, hsa-miR-519d-3p, hsa-miR-5011-5p, hsa-miR-3153, hsa-miR-608, hsa-miR-200c-3p, hsa-miR-200b-3p, hsa-miR-4799-5p, hsa-miR-576-5p, hsa-miR-7155-5p, hsa-miR-20b-5p, hsa-miR-450a-1-3p,
hsa-miR-3609, hsa-miR-6747-5p, hsa-miR-6756-5p, hsa-miR-4664-5p, hsa-miR-34a-5p, hsa-miR-6737-5p, hsa-miR-190a-3p, hsa-miR-106a-5p, hsa-miR-93-5p, hsa-miR-4651, hsa-miR-4263, hsa-miR-6739-5p, hsa-miR-6812-5p, hsa-miR-6733-5p, hsa-miR-1277-5p, hsa-miR-335-5p

microRNA set: embryonic heart tube anterior/posterior pattern specification (GO:0035054)
